Set: Pili torti-deafness syndrome
Species: Homo sapiens
Database: Enrichr library DisGeNET
Set type: genes associated with a disease
Resource: https://www.disgenet.org

Genes (10):
- ANO3 (anoctamin 3)
- PHC1 (polyhomeotic homolog 1)
- EGLN3 (egl-9 family hypoxia inducible factor 3)
- DYT7 (dystonia 7, torsion (autosomal dominant))
- EGLN2 (egl-9 family hypoxia inducible factor 2)
- TOR1A (torsin family 1 member A)
- GNAL (G protein subunit alpha L)
- DYT13 (dystonia 13, torsion)
- BCS1L (BCS1 ubiquinol-cytochrome c reductase complex chaperone)
- THAP1 (THAP domain containing 1)
